Organism: Homo sapiens
Source: miEAA, NPInter mature

microRNAs (33):
hsa-miR-374b-3p hsa-miR-548j-5p hsa-miR-548b-3p hsa-miR-1272 hsa-miR-363-3p hsa-miR-2054 hsa-miR-548d-3p hsa-miR-559 hsa-miR-32-3p hsa-miR-548c-3p hsa-miR-629-3p hsa-miR-92a-1-5p hsa-miR-642a-5p hsa-miR-137-3p hsa-miR-3163 hsa-miR-548w hsa-miR-548h-5p hsa-miR-25-3p hsa-miR-500a-3p hsa-miR-374a-3p hsa-miR-3145-3p hsa-miR-3119 hsa-miR-4307 hsa-miR-4281 hsa-miR-92b-3p
hsa-miR-101-3p hsa-miR-548a-5p hsa-miR-548i hsa-miR-367-3p hsa-miR-507 hsa-miR-557 hsa-miR-590-3p hsa-miR-582-3p

microRNA set: MKRN2
